GO term: negative regulation of cell adhesion molecule production
Species: Mus musculus
Database: Gene Ontology annotations
Description: Any process that decreases the rate, frequency or extent of cell adhesion molecule production. Cell adhesion molecule production is the appearance of a cell adhesion molecule as a result of its biosynthesis or a decrease in its catabolism.
Identifier: GO:0060354
Parent terms: is a negative regulation of cellular process; is a regulation of cell adhesion molecule production
Regulates: negatively regulates cell adhesion molecule production
Aspect: biological process
Evidence codes: IDA direct assay; IEA electronic annotation; ISO sequence orthology

Genes annotated directly (6):
- Apoa1 (apolipoprotein A-I): involved in, IEA; ISO
- Aqp4 (aquaporin 4): involved in, ISO
- Ifnb1 (interferon beta 1, fibroblast): involved in, ISO
- Myocd (myocardin): acts upstream of, IDA (has input Gja1) PMID:28342807
- Notch1 (notch 1): involved in, IEA; ISO
- Notch4 (notch 4): involved in, ISO
